structural constituent of postsynaptic intermediate filament cytoskeleton
Gallus gallus, Gene Ontology annotations

The action of a molecule that contributes to the structural integrity of a postsynaptic intermediate filament cytoskeleton.

Identifier: GO:0099184
Parent terms: is a structural constituent of cytoskeleton; is a structural constituent of postsynapse
Aspect: molecular function
Evidence codes: IBA biological aspect of ancestor; IEA electronic annotation

Genes annotated directly (3):
- NEFL (neurofilament, light polypeptide): enables, IBA; IEA
- NEFH (neurofilament heavy polypeptide): enables, IBA; IEA
- A0A8V0ZNK1: enables, IBA; IEA
